microRNA set: mir-2954
Organism: Gallus gallus
Source: miEAA, miRBase Family precursor

microRNAs (1):
- gga-mir-2954
